Organism: Homo sapiens
Source: Alliance of Genome Resources disease annotations
Evidence codes: IAGP association of genotype and phenotype; IEA electronic annotation

Associated genes (1):
- PCDH15 (protocadherin related 15): implicated via orthology, IEA based on Pcdh15 (Mmu), pcdh15b (Dre) | implicated, IAGP

Disease: Usher syndrome type 1F
An Usher syndrome type 1 that has material basis in caused by homozygous or compound heterozygous mutation in the PCDH15 gene on chromosome 10q.
Identifier: DOID:0110832
Synonyms: USH1F; Usher syndrome type IF
Parent terms: is a Usher syndrome type 1
